Set: PMC3075242__F6
Species: Homo sapiens
Database: Harmonizome dataset PFOCR Pathway Figure Associations 2023
Description: Differential Expression of MicroRNAs in Tumors from Chronically Inflamed or Genetic (APCMin/+) Models of Colon Cancer. (Pathway Figure Optical Character Recognition, )
Study: PMC3075242
Link: https://pfocr.wikipathways.org/figures/PMC3075242__F6.html
Set type: pathway

Genes (18):
BID, MAX, NF1, BAX, BAD, RBL1, LEF1, APC, IDE, NCSTN, ATM, MDM2, JUN, MYC, FADD, SMAD4, CRP, CRK
